betasite
Homo sapiens, Harmonizome dataset GeneRIF Biological Term Annotations

Set type: biological term
Association: gene-biological term associations from literature-supported statements describing functions of genes
Measurement: association by literature curation

Genes (9):
- PPARG (peroxisome proliferator activated receptor gamma)
- NGF (nerve growth factor)
- MIR107 (microRNA 107)
- SORL1 (sortilin related receptor 1)
- LRP1 (LDL receptor related protein 1)
- APP (amyloid beta precursor protein)
- BACE2 (beta-secretase 2)
- NTRK1 (neurotrophic receptor tyrosine kinase 1)
- BACE1 (beta-secretase 1)
